Interferon alpha/beta signaling
Homo sapiens, miEAA, miRPathDB Reactome mature

microRNAs (4):
hsa-miR-381-5p, hsa-miR-146a-5p, hsa-miR-503-3p, hsa-miR-152-3p
